regulation of mast cell differentiation
Mus musculus, Gene Ontology annotations

Any process that modulates the rate, frequency or extent of mast cell differentiation, the process in which a relatively unspecialized myeloid precursor cell acquires the specialized features of a mast cell. A mast cell is a cell that is found in almost all tissues containing numerous basophilic granules and capable of releasing large amounts of histamine and heparin upon activation.

Identifier: GO:0060375
Parent terms: is a regulation of myeloid leukocyte differentiation
Regulates: regulates mast cell differentiation
Child terms with annotated genes: positive regulation of mast cell differentiation (3); negative regulation of mast cell differentiation (1)
Aspect: biological process
Evidence codes: IMP mutant phenotype

Genes annotated directly (1):
- Tal1 (T cell acute lymphocytic leukemia 1): acts upstream of or within, IMP (occurs in peritoneal cavity; regulates mast cell differentiation) PMID:17644741

Further genes annotated to more specific terms (4):
- Itgam (integrin alpha M)
- Pla2g3 (phospholipase A2, group III)
- Stat5a (signal transducer and activator of transcription 5A)
- Zfpm1 (zinc finger protein, multitype 1)
